# olanzapine

Organism: Homo sapiens
Source: DrugCentral

Targets (37):
- CHRM5 (cholinergic receptor muscarinic 5): pKi 8.046; gpcr
- SLC6A4 (solute carrier family 6 member 4): pKi 6.26; transporter
- ADRA2B (adrenoceptor alpha 2B): pKi 7.086; gpcr
- HTR1D (5-hydroxytryptamine receptor 1D): pKi 6.121; gpcr
- HTR2A (5-hydroxytryptamine receptor 2A): antagonist; mechanism of action; pKi 8.319; gpcr
- ADRA2C (adrenoceptor alpha 2C): pKi 7.538; gpcr
- DRD3 (dopamine receptor D3): antagonist; pKi 8.097; gpcr
- CHRM3 (cholinergic receptor muscarinic 3): pKi 7.136; gpcr
- HTR3A (5-hydroxytryptamine receptor 3A): pKi 6.695; ion channel
- DRD4 (dopamine receptor D4): antagonist; pKi 8.796; gpcr
- HTR6 (5-hydroxytryptamine receptor 6): pKi 8.097; gpcr
- CHRM2 (cholinergic receptor muscarinic 2): pKi 7.102; gpcr
- CHRM1 (cholinergic receptor muscarinic 1): pKi 7.506; gpcr
- HTR1A (5-hydroxytryptamine receptor 1A): pKd 5.9; gpcr
- AOX1 (aldehyde oxidase 1): pIC50 5.222; enzyme
- ADRA2A (adrenoceptor alpha 2A): pKi 6.492; gpcr
- HTR7 (5-hydroxytryptamine receptor 7): pKi 6.979; gpcr
- ADRB1 (adrenoceptor beta 1): pKi 5.301; gpcr
- HTR5A (5-hydroxytryptamine receptor 5A): pKi 5.916; gpcr
- HTR2C (5-hydroxytryptamine receptor 2C): antagonist; pKi 7.959; gpcr
- HRH1 (histamine receptor H1): pKi 8.155; gpcr
- HTR1E (5-hydroxytryptamine receptor 1E): agonist; pKi 5.7; gpcr
- DRD5 (dopamine receptor D5): pKi 7.046; gpcr
- HRH2 (histamine receptor H2): pKi 7.356; gpcr
- DRD2 (dopamine receptor D2): antagonist; mechanism of action; pKi 8.523; gpcr
- ADRB2 (adrenoceptor beta 2): pKi 5.301; gpcr
- GFER (growth factor, augmenter of liver regeneration): pAC50 6.43; enzyme
- KCNH2 (potassium voltage-gated channel subfamily H member 2): pIC50 6.74; ion channel
- ADRA1B (adrenoceptor alpha 1B): pKi 6.582; gpcr
- HTR2B (5-hydroxytryptamine receptor 2B): pKi 7.921; gpcr
- H1-0 (H1.0 linker histone): pKi 8.7; nuclear other
- ADRA1D (adrenoceptor alpha 1D): pKi 7.585; gpcr
- CHRM4 (cholinergic receptor muscarinic 4): pKi 7.682; gpcr
- ADRA1A (adrenoceptor alpha 1A): pKi 7.721; gpcr
- HTR1F (5-hydroxytryptamine receptor 1F): pKi 6.509; gpcr
- DRD1 (dopamine receptor D1): pKi 7.398; gpcr
- HTR1B (5-hydroxytryptamine receptor 1B): pKi 6.233; gpcr
